Organism: Sus scrofa
Source: Gene Ontology annotations
Aspect: molecular function
Evidence codes: IBA biological aspect of ancestor; IEA electronic annotation

Genes annotated directly (2):
- POT1 (protection of telomeres 1): enables, IEA
- STN1 (STN1 subunit of CST complex): enables, IEA

Genes annotated directly: enables, IBA (7):
A0A8W4FPE7, RPA1, RAD50, A0A8W4FHW6, A0A8W4FJN0, F1SA35, A0A8W4FCQ0

Further genes annotated to more specific terms (6):
CTC1 HNRNPA1 NABP2 TERF1 TERF2 TERF2IP

GO term: single-stranded telomeric DNA binding
Binding to single-stranded telomere-associated DNA.
Identifier: GO:0043047
Synonyms: telomeric ssDNA binding
Parent terms: is a telomeric repeat DNA binding; is a sequence-specific single stranded DNA binding
Child terms with annotated genes: G-rich strand telomeric DNA binding (8)
